# General transcription factor ii a complex - tfiia-s variant (TFIIA-S)

Organism: Drosophila melanogaster
Source: FlyBase gene groups

Members (2):
- TfIIA-L (Transcription factor IIA L)
- TfIIA-S (Transcription-factor-IIA-S)

Identifier: FBgg0001823
Parent terms: subgroup of Transcription factor ii a (TFIIA)
